# B cells, Splenocytes

Organism: Mus musculus
Source: singleCellBase
Tissue: Splenocytes

Markers, PMID 32699843 (1):
Cd79a

Papers: An Agonistic Anti-CD137 Antibody Disrupts Lymphoid Follicle Structure and T-Cell-Dependent Antibody Responses
